Relations of Homo sapiens NEDD8 in curated interaction databases, through Pathway Commons

NEDD8 interacts with ACTB (IntAct/BioGRID) [PMID 21145461]; ACTBL2 (IntAct/BioGRID) [PMID 21145461]; AHCY (IntAct/BioGRID) [PMID 21145461]; AHR (BioGRID/HPRD) [PMID 12215427]; ANKRD13D (BioGRID) [PMID 33665565]; ARHGEF4 (IntAct) [PMID 18274552]; ARIH1 (IntAct/BioGRID) [PMID 21145461, 24076655, 27565346, 28552575]; ARIH2 (BioGRID) [PMID 24076655, 30587576]; ASB6 (IntAct) [PMID 21145461]; ASB8 (BioGRID) [PMID 24337577]; ASL (BioGRID) [PMID 22863883]; ATF1 (BioGRID) [PMID 21145461]; ATG5 (IntAct) [PMID 17353931]; ATP6V1F (BioGRID) [PMID 26344197]; ATXN3 (BioGRID) [PMID 17935801]; BAG3 (BioGRID) [PMID 33665565]; BAG4 (IntAct/BioGRID) [PMID 21145461]; BRAP (BioGRID) [PMID 23554956]; BRD4 (BioGRID) [PMID 32416067, 33567268]; BRWD3 (BioGRID) [PMID 31753913]; BTBD9 (IntAct/BioGRID) [PMID 21145461]; BTRC (IntAct/BioGRID/HPRD) [PMID 10713156, 17318178, 25900982]; C1QBP (IntAct/BioGRID) [PMID 21145461]; C9orf78 (BioGRID) [PMID 35241646]; CALCOCO2 (BioGRID) [PMID 33545068].
NEDD8 interacts with CALD1 (IntAct) [PMID 21145461]; CAND1 (IntAct) [PMID 21145461]; CASP7 (IntAct) [PMID 22584050]; CAV1 (IntAct) [PMID 17353931]; CBFB (BioGRID) [PMID 31253590]; CBLB (IntAct/BioGRID) [PMID 30659753]; CDC34 (HPRD) [PMID 10713156, 11675391]; CDC42 (BioGRID) [PMID 31871319]; CDK2 (IntAct/BioGRID) [PMID 17353931]; CIRBP (IntAct/BioGRID) [PMID 21145461]; CLNS1A (BioGRID) [PMID 22939629]; CLTC (IntAct/BioGRID) [PMID 21145461]; CLTCL1 (IntAct/BioGRID) [PMID 21145461]; COPS2 (IntAct/DIP/BioGRID) [PMID 16503656, 21145461, 27029275]; COPS3 (IntAct/DIP/BioGRID) [PMID 16503656, 21145461, 27029275]; COPS4 (IntAct/DIP/BioGRID) [PMID 16503656, 21145461, 27029275]; COPS5 (IntAct/DIP/BioGRID) [PMID 16503656, 19615732, 21145461, 25144743, 27029275, 34642328]; COPS6 (IntAct/DIP/BioGRID) [PMID 16503656, 19615732, 21145461, 25144743, 27029275, 34642328]; COPS7A (IntAct/DIP/BioGRID) [PMID 16503656, 21145461, 27029275]; COPS7B (IntAct/BioGRID) [PMID 21145461]; COPS8 (IntAct/DIP/BioGRID) [PMID 21145461, 27029275]; COPS9 (IntAct/BioGRID) [PMID 21145461]; CPLX1 (BioGRID) [PMID 22939629]; CRBN (IntAct/DIP) [PMID 27029275]; CREM (BioGRID) [PMID 35227662].
NEDD8 interacts with CSF1R (IntAct/BioGRID) [PMID 35384245]; CTPS1 (IntAct/BioGRID) [PMID 21145461]; CTRC (BioGRID) [PMID 16979187]; CUL1 (IntAct/DIP/BioGRID/HPRD) [PMID 10713156, 10772955, 16503656, 17318178, 18264111, 18274552 and 10 more]; CUL2 (IntAct/DIP/BioGRID/HPRD) [PMID 16503656, 16620772, 18274552, 21145461, 22466964, 31444342]; CUL3 (IntAct/DIP/BioGRID/HPRD) [PMID 10500095, 16503656, 17192413, 18274552, 21145461, 27029275 and 4 more]; CUL4A (IntAct/DIP/BioGRID) [PMID 12481031, 16503656, 16964240, 18274552, 19295130, 21145461 and 4 more]; CUL4B (IntAct/BioGRID/HPRD) [PMID 16503656, 16620772, 18274552, 21145461, 31973889, 34642328]; CUL5 (IntAct/BioGRID) [PMID 18274552, 18805092, 21145461, 28514442, 28522566, 31253590 and 1 more]; CUL7 (BioGRID) [PMID 31343991]; CUL9 (BioGRID) [PMID 31343991]; DAZAP1 (IntAct/BioGRID) [PMID 21145461, 26344197]; DCAF1 (IntAct/BioGRID) [PMID 21145461, 33355139]; DCAF11 (IntAct/BioGRID) [PMID 21145461]; DCAF13 (BioGRID) [PMID 29499938]; DCAF7 (IntAct) [PMID 21145461]; DCTPP1 (IntAct/BioGRID) [PMID 21145461]; DCUN1D1 (IntAct/BioGRID) [PMID 21145461, 24949976]; DDB1 (IntAct/DIP/BioGRID) [PMID 16503656, 16964240, 18274552, 21145461, 27029275]; DDX1 (IntAct/BioGRID) [PMID 21145461]; DDX17 (IntAct/BioGRID) [PMID 21145461]; DDX3X (IntAct/BioGRID) [PMID 21145461]; DDX5 (IntAct/BioGRID) [PMID 21145461]; DFFB (BioGRID) [PMID 21145461]; DHX9 (IntAct/BioGRID) [PMID 21145461].
NEDD8 interacts with DNAJA2 (BioGRID) [PMID 34642328]; DNAJB2 (BioGRID) [PMID 33665565]; DNAJC10 (IntAct/BioGRID) [PMID 21145461]; DNAJC8 (BioGRID) [PMID 26344197]; DNMT3B (BioGRID) [PMID 20847044]; DSP (IntAct/BioGRID) [PMID 21145461]; E2F1 (BIND) [PMID 12629508]; EEF1A1 (IntAct/BioGRID) [PMID 18274552, 21145461]; EEF1A2 (IntAct/BioGRID) [PMID 18274552, 21145461]; EEF1G (IntAct/BioGRID) [PMID 21145461]; EEF2 (IntAct) [PMID 18274552]; EGLN3 (BioGRID) [PMID 26972000]; EIF2A (IntAct) [PMID 18274552]; EIF3I (BioGRID) [PMID 34642328]; ELOA (BioGRID) [PMID 25878247]; ELOB (IntAct/BioGRID) [PMID 16503656, 21145461, 31253590]; ELOC (IntAct/BioGRID) [PMID 16503656, 21145461]; ELOCP3 (BioGRID) [PMID 21145461]; EMG1 (IntAct) [PMID 18274552]; ERCC4 (IntAct) [PMID 18274552]; EWSR1 (IntAct/BioGRID) [PMID 21145461]; FAF1 (BioGRID) [PMID 33665565]; FBXL15 (BioGRID) [PMID 33961781]; FBXO11 (IntAct) [PMID 17098746]; FBXO2 (BioGRID) [PMID 33665565].
NEDD8 interacts with FBXO21 (IntAct) [PMID 21145461]; FBXO3 (IntAct/BioGRID) [PMID 21145461]; FBXO4 (IntAct/BioGRID) [PMID 17353931]; FBXO6 (BioGRID) [PMID 22268729]; FBXO7 (BioGRID) [PMID 27503909]; FBXW11 (IntAct/BioGRID) [PMID 21145461, 25332235, 25900982]; FBXW7 (BioGRID) [PMID 31285543]; FEM1B (IntAct/BioGRID) [PMID 21145461]; FGF1 (BioGRID) [PMID 33665565]; FTSJ1 (IntAct) [PMID 17353931]; FUS (IntAct/BioGRID) [PMID 21145461]; G3BP1 (BioGRID) [PMID 27381497]; GAPDH (IntAct/BioGRID) [PMID 21145461]; GARS1 (BioGRID) [PMID 27348078]; GCN1 (IntAct) [PMID 18274552]; GDI1 (BioGRID) [PMID 22863883]; GHR (BioGRID) [PMID 25505247]; GPS1 (IntAct/DIP/BioGRID) [PMID 21145461, 27029275]; GRN (BioGRID) [PMID 34642328]; GSN (IntAct) [PMID 32814053]; GTF3C3 (BioGRID) [PMID 33665565]; H1-2 (IntAct/BioGRID) [PMID 21145461]; H2AC11 (BioGRID) [PMID 21145461]; H2AC13 (BioGRID) [PMID 21145461]; H2AC14 (BioGRID) [PMID 21145461].
NEDD8 interacts with H2AC15 (BioGRID) [PMID 21145461]; H2AC16 (BioGRID) [PMID 21145461]; H2AC17 (BioGRID) [PMID 21145461]; H2AC4 (BioGRID) [PMID 21145461]; H2AC8 (BioGRID) [PMID 21145461]; H2AX (IntAct) [PMID 18274552]; H2BC21 (IntAct) [PMID 18274552]; H2BC9 (IntAct/BioGRID) [PMID 30021884]; HARS1 (IntAct) [PMID 18274552]; HDAC1 (BioGRID) [PMID 34709266]; HDAC6 (BioGRID) [PMID 33665565, 34642328]; HERC5 (BioGRID) [PMID 35671810]; HGS (BioGRID) [PMID 16735510]; HIBCH (BioGRID) [PMID 26344197]; HIF1A (BioGRID) [PMID 21193393]; HMGCS1 (BioGRID) [PMID 26344197]; HNF4A (BIND) [PMID 14988562]; HNRNPA0 (IntAct/BioGRID) [PMID 21145461]; HNRNPA1 (IntAct/BioGRID) [PMID 21145461]; HNRNPA2B1 (IntAct/BioGRID) [PMID 21145461]; HNRNPA3 (IntAct/BioGRID) [PMID 21145461]; HNRNPAB (IntAct/BioGRID) [PMID 21145461]; HNRNPC (IntAct/BioGRID) [PMID 21145461]; HNRNPD (IntAct/BioGRID) [PMID 21145461]; HNRNPDL (IntAct/BioGRID) [PMID 21145461].
NEDD8 interacts with HNRNPF (IntAct/BioGRID) [PMID 21145461]; HNRNPH1 (IntAct/BioGRID) [PMID 21145461]; HNRNPH2 (BioGRID) [PMID 21145461]; HNRNPH3 (IntAct/BioGRID) [PMID 21145461]; HNRNPK (IntAct/BioGRID) [PMID 21145461]; HNRNPR (IntAct/BioGRID) [PMID 21145461]; HNRNPU (IntAct/BioGRID) [PMID 21145461]; HNRNPUL1 (IntAct/BioGRID) [PMID 21145461]; HRAS (BioGRID) [PMID 22939629]; HSP90AA1 (IntAct/BioGRID) [PMID 21145461]; HSP90AA2P (IntAct) [PMID 21145461]; HSPA1A (BioGRID) [PMID 21145461, 34642328]; HSPA1B (BioGRID) [PMID 21145461, 34642328]; HSPA1L (IntAct/BioGRID) [PMID 21145461]; HSPA4 (IntAct/BioGRID) [PMID 21145461, 31577950, 34642328]; HSPA4L (BioGRID) [PMID 34642328]; HSPA5 (IntAct/BioGRID) [PMID 21145461]; HSPA6 (IntAct/BioGRID) [PMID 21145461]; HSPA7 (IntAct/BioGRID) [PMID 21145461, 34642328]; HSPA8 (IntAct/BioGRID) [PMID 21145461, 34642328]; HSPA9 (IntAct/BioGRID) [PMID 21145461, 34642328]; HSPD1 (IntAct/BioGRID) [PMID 21145461]; HSPH1 (BioGRID) [PMID 34642328]; HYPK (BioGRID) [PMID 34836490]; IGBP1 (BioGRID) [PMID 22939629].
NEDD8 interacts with IGF2BP1 (IntAct/BioGRID) [PMID 21145461]; IGHV3OR15-7 (BioGRID) [PMID 21145461]; ILF2 (IntAct/BioGRID) [PMID 21145461]; ILF3 (IntAct/BioGRID) [PMID 21145461]; IMMP2L (IntAct/BioGRID) [PMID 31617661]; INAVA (IntAct/BioGRID) [PMID 29420262]; KARS1 (IntAct) [PMID 18274552]; KBTBD6 (IntAct/BioGRID) [PMID 21145461]; KBTBD7 (IntAct/BioGRID) [PMID 21145461]; KCTD10 (IntAct/BioGRID) [PMID 21145461]; KCTD3 (IntAct/BioGRID) [PMID 21145461]; KDM1A (BioGRID) [PMID 34709266]; KHNYN (IntAct/BioGRID) [PMID 30659753, 30857167]; KHSRP (IntAct/BioGRID) [PMID 21145461]; KLHDC10 (IntAct/BioGRID) [PMID 21145461]; KLHDC3 (IntAct/BioGRID) [PMID 21145461, 26186194, 33961781, 35468939]; KLHL12 (IntAct/BioGRID) [PMID 21145461]; KLHL15 (IntAct/BioGRID) [PMID 21145461]; KLHL22 (IntAct/BioGRID) [PMID 21145461]; KLHL9 (IntAct/BioGRID) [PMID 21145461]; KPNA2 (BioGRID) [PMID 21145461]; KRT1 (IntAct/BioGRID) [PMID 21145461]; KRT10 (IntAct/BioGRID) [PMID 21145461]; KRT13 (IntAct/BioGRID) [PMID 21145461]; KRT14 (IntAct/BioGRID) [PMID 21145461].
NEDD8 interacts with KRT16 (IntAct/BioGRID) [PMID 21145461]; KRT2 (IntAct/BioGRID) [PMID 21145461]; KRT24 (IntAct/BioGRID) [PMID 21145461]; KRT5 (IntAct/BioGRID) [PMID 21145461]; KRT75 (IntAct/BioGRID) [PMID 21145461]; KRT76 (IntAct/BioGRID) [PMID 21145461]; KRT9 (IntAct/BioGRID) [PMID 21145461]; LGALS3BP (IntAct/BioGRID) [PMID 21145461]; MAGED1 (IntAct/BioGRID) [PMID 17353931]; MAPT (IntAct) [PMID 35063084]; MATR3 (IntAct/BioGRID) [PMID 21145461]; MCM4 (IntAct) [PMID 18274552]; MCM5 (IntAct) [PMID 18274552]; MEI1 (BioGRID) [PMID 16503656]; MEMO1 (BioGRID) [PMID 26344197]; MIB1 (BioGRID) [PMID 31462741]; MKNK1 (BioGRID) [PMID 36736316]; MPI (BioGRID) [PMID 26344197]; MSRB2 (BioGRID) [PMID 22939629]; MSX2 (BioGRID) [PMID 35356984]; MYC (BioGRID) [PMID 35013218]; N4BP1 (IntAct/BioGRID) [PMID 30659753]; NAE1 (IntAct/BioGRID/HPRD) [PMID 14690597, 16503656, 16620772, 17098746, 17220875, 18264111 and 3 more]; NCL (IntAct/BioGRID) [PMID 21145461]; NDUFS6 (BioGRID) [PMID 22939629].
NEDD8 interacts with NIT1 (BioGRID) [PMID 26344197]; NPLOC4 (BioGRID) [PMID 35831314]; NSFL1C (BioGRID) [PMID 33665565]; NUB1 (IntAct/BioGRID/HPRD) [PMID 11259415, 11585840, 12816948, 16503656, 16877356, 17549501 and 3 more]; NUDT16L1 (IntAct/BioGRID) [PMID 21145461]; NUP155 (IntAct/BioGRID) [PMID 21145461]; NXPH2 (BioGRID) [PMID 33665565]; OLFML2B (BioGRID) [PMID 33665565]; OR4S2 (BioGRID) [PMID 22939629]; OTUB1 (BioGRID) [PMID 18954305, 33665565]; OTUB2 (BioGRID) [PMID 34642328]; OTUD5 (BioGRID) [PMID 30659753]; OTUD6B (BioGRID) [PMID 33665565]; OTULIN (BioGRID) [PMID 31541095]; PABPC1 (IntAct/BioGRID) [PMID 21145461]; PARP1 (BioGRID/HPRD) [PMID 16620772, 30804002]; PCNA (IntAct/BioGRID) [PMID 18274552, 34642328]; PHF21A (BioGRID) [PMID 34709266]; PHIP (BioGRID) [PMID 29089422]; PHKA2 (BioGRID) [PMID 21145461]; PIAS1 (IntAct) [PMID 18274552]; PIAS2 (IntAct) [PMID 18274552]; PMAIP1 (BioGRID) [PMID 32913203]; POLI (IntAct/BioGRID) [PMID 30659753]; POP1 (BioGRID) [PMID 22863883].
NEDD8 interacts with PPA2 (BioGRID) [PMID 26344197]; PPIA (IntAct/BioGRID) [PMID 21145461]; PPP1CA (BioGRID) [PMID 34642328]; PPP2R2A (IntAct) [PMID 32814053]; PRAME (IntAct) [PMID 21822215]; PRDX1 (IntAct/BioGRID) [PMID 21145461]; PRDX5 (BioGRID) [PMID 26344197]; PRKCE (IntAct/BioGRID) [PMID 31980649]; PRKCZ (IntAct/BioGRID) [PMID 31980649]; PRKN (BioGRID) [PMID 31882005, 34642328]; PRNP (IntAct/BioGRID) [PMID 29791485]; PRPF3 (IntAct) [PMID 18274552]; PSMA1 (BioGRID) [PMID 16503656]; PSMA2 (BioGRID) [PMID 16503656]; PSMA3 (BioGRID) [PMID 16503656]; PSMA4 (BioGRID) [PMID 16503656]; PSMA5 (BioGRID) [PMID 16503656]; PSMA6 (BioGRID) [PMID 16503656, 30659753]; PSMA7 (BioGRID) [PMID 16503656]; PSMD4 (BioGRID/HPRD) [PMID 11585840, 33665565]; PTK2 (HPRD) [PMID 16620772]; PWP1 (IntAct/BioGRID) [PMID 21145461]; QNG1 (BioGRID) [PMID 26344197]; QPCT (IntAct/BioGRID) [PMID 21145461]; RAB8B (BioGRID) [PMID 26344197].
NEDD8 interacts with RAD23A (IntAct/BioGRID) [PMID 30659753, 33665565]; RBX1 (IntAct/DIP/BioGRID/HPRD) [PMID 10713156, 12481031, 16503656, 18805092, 24949976, 27029275 and 1 more]; RHOBTB1 (BioGRID) [PMID 31871319]; RHOBTB2 (BioGRID) [PMID 31871319]; RHOC (BioGRID) [PMID 31871319]; RHOD (BioGRID) [PMID 31871319]; RHOF (BioGRID) [PMID 31871319]; RHOG (BioGRID) [PMID 31871319]; RHOH (BioGRID) [PMID 31871319]; RHOJ (BioGRID) [PMID 31871319]; RHOU (BioGRID) [PMID 31871319]; RICTOR (BioGRID) [PMID 35973513]; RND2 (BioGRID) [PMID 31871319]; RND3 (BioGRID) [PMID 31871319]; RNF187 (IntAct/BioGRID) [PMID 21145461]; RNF4 (BioGRID) [PMID 29180619]; RPL10A (IntAct) [PMID 18274552]; RPL10P16 (BioGRID) [PMID 21145461]; RPL11 (IntAct/BioGRID) [PMID 18274552, 19713960, 21145461]; RPL12 (IntAct) [PMID 18274552]; RPL13 (IntAct) [PMID 18274552]; RPL15 (IntAct/BioGRID) [PMID 21145461]; RPL18 (IntAct) [PMID 18274552]; RPL19 (IntAct/BioGRID) [PMID 21145461]; RPL21 (IntAct) [PMID 18274552].
NEDD8 interacts with RPL23 (IntAct) [PMID 18274552]; RPL23A (IntAct/BioGRID) [PMID 21145461]; RPL24 (IntAct) [PMID 18274552]; RPL26 (IntAct) [PMID 18274552]; RPL27 (IntAct) [PMID 18274552]; RPL29 (IntAct) [PMID 18274552]; RPL30 (IntAct) [PMID 18274552]; RPL31 (IntAct/BioGRID) [PMID 18274552, 21145461]; RPL35 (IntAct/BioGRID) [PMID 21145461]; RPL35A (IntAct) [PMID 18274552]; RPL36AP37 (BioGRID) [PMID 21145461]; RPL4 (IntAct/BioGRID) [PMID 21145461]; RPL5 (IntAct/BioGRID) [PMID 18274552, 21145461]; RPL6 (IntAct/BioGRID) [PMID 18274552, 21145461]; RPL7 (IntAct) [PMID 18274552]; RPL7A (IntAct) [PMID 18274552, 21145461]; RPL7AP9 (BioGRID) [PMID 21145461]; RPL8 (IntAct/BioGRID) [PMID 18274552, 21145461]; RPL9 (IntAct) [PMID 18274552]; RPL9P7 (IntAct) [PMID 18274552]; RPL9P8 (IntAct) [PMID 18274552]; RPLP0 (IntAct/BioGRID) [PMID 21145461]; RPLP1 (IntAct/BioGRID) [PMID 21145461]; RPLP2 (IntAct/BioGRID) [PMID 21145461]; RPS10 (IntAct/BioGRID) [PMID 21145461].
NEDD8 interacts with RPS11 (IntAct) [PMID 18274552]; RPS13 (IntAct) [PMID 18274552]; RPS14 (IntAct) [PMID 18274552]; RPS15A (IntAct/BioGRID) [PMID 18274552, 21145461]; RPS16 (IntAct/BioGRID) [PMID 18274552, 21145461]; RPS2 (IntAct) [PMID 18274552]; RPS20 (IntAct/BioGRID) [PMID 18274552, 21145461]; RPS23 (IntAct/BioGRID) [PMID 18274552, 21145461]; RPS26 (IntAct) [PMID 18274552]; RPS27A (BioGRID) [PMID 28292943]; RPS3 (IntAct/BioGRID) [PMID 18274552, 21145461]; RPS3A (IntAct/BioGRID) [PMID 21145461]; RPS4X (IntAct/BioGRID) [PMID 18274552, 21145461]; RPS6 (IntAct) [PMID 18274552]; RPS7 (IntAct) [PMID 18274552]; RPS8 (IntAct/BioGRID) [PMID 18274552, 21145461]; RPSAP55 (BioGRID) [PMID 21145461]; S100B (IntAct) [PMID 32814053]; SCN1A (IntAct) [PMID 18274552]; SDHA (IntAct/BioGRID) [PMID 21145461]; SEC23A (IntAct/BioGRID) [PMID 21145461]; SEM1 (IntAct/BioGRID) [PMID 24811749]; SENP8 (BIND/IntAct/BioGRID/HPRD) [PMID 12759363, 15567417, 15775960, 19328766, 30804002, 34642328]; SERBP1 (IntAct/BioGRID) [PMID 21145461]; SET (BioGRID) [PMID 33665565].
NEDD8 interacts with SF3B3 (IntAct) [PMID 18274552]; SH2D3C (IntAct/BioGRID) [PMID 31980649]; SHKBP1 (IntAct/BioGRID) [PMID 21145461]; SHLD3 (IntAct) [PMID 29656893]; SIRT1 (BioGRID) [PMID 34163012]; SKP1 (IntAct/BioGRID/HPRD) [PMID 10713156, 16503656, 21145461, 27705803, 35831314]; SLAMF1 (BioGRID) [PMID 21145461]; SMURF1 (BioGRID) [PMID 28169289]; SMURF2 (BioGRID) [PMID 28169289]; SNRPC (IntAct/BioGRID) [PMID 21145461]; SNRPD1 (BioGRID) [PMID 21145461]; SNRPD2 (IntAct) [PMID 21145461]; SPOP (IntAct/DIP) [PMID 27029275]; SPTAN1 (IntAct/BioGRID) [PMID 21145461]; SPTBN1 (IntAct/BioGRID) [PMID 21145461]; SQSTM1 (BioGRID) [PMID 33665565]; SRSF2 (IntAct/BioGRID) [PMID 21145461]; SRSF7 (IntAct/BioGRID) [PMID 21145461]; SSB (IntAct/BioGRID) [PMID 21145461]; SSRP1 (IntAct) [PMID 18274552]; STON2 (IntAct) [PMID 21102408]; STRBP (IntAct/BioGRID) [PMID 21145461]; SUMO3 (IntAct) [PMID 18274552]; SYNCRIP (IntAct/BioGRID) [PMID 21145461]; TAF15 (IntAct/BioGRID) [PMID 21145461].
NEDD8 interacts with TARS1 (IntAct) [PMID 18274552]; TBC1D15 (IntAct/BioGRID) [PMID 21145461]; TFE3 (IntAct/BioGRID) [PMID 17353931]; TFG (IntAct/BioGRID) [PMID 21145461]; TIAL1 (IntAct/BioGRID) [PMID 21145461]; TIPARP (BioGRID) [PMID 35439318]; TKT (BioGRID) [PMID 26344197]; TNRC6B (IntAct/BioGRID) [PMID 21145461]; TOLLIP (BioGRID) [PMID 33665565]; TP53 (IntAct/BioGRID/HPRD) [PMID 16620772, 17098746, 22653443, 32807901]; TRAF6 (IntAct) [PMID 17353931]; TRIM63 (IntAct) [PMID 31391242]; TRIM67 (BioGRID) [PMID 36215168]; TST (BioGRID) [PMID 22939629]; TTN (IntAct/BioGRID) [PMID 21145461]; TUBA1C (IntAct/BioGRID) [PMID 21145461]; TUBA4A (IntAct/BioGRID) [PMID 21145461]; TUBB (IntAct/BioGRID) [PMID 21145461, 32814053]; TUBB4B (IntAct/BioGRID) [PMID 21145461, 34642328]; TULP3 (BioGRID) [PMID 33187986]; UBA2 (BioGRID/HPRD) [PMID 10217437]; UBA3 (IntAct/BioGRID/HPRD) [PMID 10207026, 14690597, 16503656, 16620772, 17098746, 21145461 and 1 more]; UBA52 (BioGRID) [PMID 28292943]; UBB (BioGRID) [PMID 28292943]; UBC (IntAct/BioGRID) [PMID 16196087, 18274552, 19782077, 21145461, 23105008, 28292943].
NEDD8 interacts with UBE2D2 (IntAct/DIP/BioGRID) [PMID 17206147, 24949976]; UBE2D3 (BioGRID) [PMID 26344197]; UBE2K (IntAct/HPRD) [PMID 9857030, 32814053]; UBE2M (IntAct/DIP/BioGRID/HPRD) [PMID 10828074, 16503656, 16620772, 17098746, 17353931, 18264111 and 11 more]; UBL7 (IntAct/BioGRID) [PMID 30659753]; UBQLN1 (IntAct/BioGRID) [PMID 30659753]; UBQLN2 (BioGRID) [PMID 33277362]; UBXN7 (IntAct/DIP/BioGRID) [PMID 22466964, 22537386, 24076655]; UCHL1 (IntAct/BioGRID/HPRD) [PMID 16169070, 32814053]; UCHL3 (BioGRID/HPRD) [PMID 9790970, 14673145, 16503656]; UFC1 (BioGRID) [PMID 26344197]; UFD1 (BioGRID) [PMID 35831314]; USP11 (IntAct/BioGRID) [PMID 21145461]; USP13 (IntAct/BioGRID) [PMID 19615732]; USP25 (IntAct/BioGRID) [PMID 19615732, 28619731]; VHL (IntAct/BioGRID) [PMID 16503656, 17353931]; WDR5 (BioGRID) [PMID 33022573]; XIAP (IntAct) [PMID 22584050]; YAF2 (IntAct/BioGRID) [PMID 30659753]; YAP1 (BioGRID) [PMID 26344197]; YBX1 (IntAct/BioGRID) [PMID 21145461]; YBX3 (IntAct/BioGRID) [PMID 21145461]; YWHAE (IntAct/BioGRID) [PMID 21145461]; YWHAG (IntAct) [PMID 18274552]; YWHAH (IntAct) [PMID 18274552].
NEDD8 interacts with YWHAQ (IntAct/BioGRID) [PMID 21145461]; YWHAZ (IntAct/BioGRID) [PMID 21145461]; ZRANB1 (BioGRID) [PMID 35944360]; ZYG11B (IntAct/BioGRID) [PMID 21145461]; ZYX (BioGRID) [PMID 16503656].
NEDD8 is in a complex with BTRC (CORUM) [PMID 10713156]; CUL1 (CORUM) [PMID 10713156]; NPLOC4 (CORUM) [PMID 24019527]; NUB1 (CORUM) [PMID 24019527]; RBX1 (CORUM) [PMID 10713156]; SKP1 (CORUM) [PMID 10713156]; UFD1 (CORUM) [PMID 24019527].